Sjogren'S Syndrome
Homo sapiens, Harmonizome dataset DisGeNET Gene-Disease Associations

A hypersensitivity reaction type II disease that involves attack of immune cells which destroy the exocrine glands that produce tears and saliva. (Human Disease Ontology, DOID_12894)

Link: https://www.disgenet.org/browser/0/1/0/C1527336
Set type: disease
Association: gene-disease associations curated from genetic association studies
Measurement: genetic association by data aggregation from genome-wide association and other genetic association studies

Genes (440):
ABCA1, ABCA7, ABCG2, ACAD8, ACR, ADA, ADAM17, ADIPOQ, AGER, AICDA, AIRE, AKT3, ALB, ALCAM, ALPP, AMH, AMY1A, AMY1B, AMY1C, APOBEC3B, APOH, AQP1, AQP3, AQP4, AQP5,
AREG, ARHGAP45, ASCL2, ASRGL1, ATF6, ATF7IP, ATG5, ATN1, ATRNL1, BAX, BCL2, BCL6, BDNF, BLK, BMP6, BPIFA2, BTG3, BTK, C3, C4A, CA1, CA2, CA6, CALR, CASP1,
CASP3, CAST, CCL17, CCL18, CCL21, CCL22, CCL25, CCL27, CCL5, CCN1, CCR7, CCR9, CD14, CD2, CD27, CD274, CD4, CD40, CD40LG, CD44, CD68, CD69, CD8A, CD9, CDK2AP2,
CDKN2A, CDKN2D, CENPB, CFTR, CHIA, CHP1, CHRM3, CHST3, CKAP4, CLDN5, CLN3, CLOCK, CNN3, CNTN2, CP, CR2, CRISP3, CRP, CST3, CTLA4, CTSB, CTSD, CTSS, CUL9, CX3CL1,
CX3CR1, CXCL1, CXCL10, CXCL11, CXCL12, CXCL13, CXCL8, CXCL9, CXCR1, CXCR2, CXCR3, CXCR4, CXCR5, CYP19A1, CYP1A1, DGKQ, DHX40, DLAT, DNAJC10, DNASE1, DSTN, E2F1, EBI3, EDA, EDA2R,
EDNRA, EGF, EGFR, EIF2AK2, ELN, EPHB2, ERV3-1, ESR1, F9, FAM167A, FAS, FASLG, FCGR2A, FLNB, FMR1, FOXP3, FPR2, FUCA1, FUCA2, GNL3, GOLGA1, GOLGA4, GORASP1, GOT2, GPT,
GRAP, GRIN2A, GRN, GSN, GSTM1, GSTM2, GSTT1, GTF2I, GZMA, HEYL, HIF1A, HLA-A, HLA-B, HLA-DPB1, HLA-DQA1, HLA-DRA, HLA-DRB1, HLA-DRB3, HMCN1, HMGB1, HMOX1, HOXC6, HSPA4, ICA1, ICAM1,
ID3, IFI16, IFI27, IFNA1, IFNA13, IFNB1, IFNG, IFNLR1, IGH, IKBKE, IL10, IL12A, IL12RB1, IL13, IL17A, IL17D, IL17F, IL17RB, IL18, IL18R1, IL1A, IL1B, IL1RN, IL2, IL21,
IL22, IL23A, IL23R, IL25, IL27, IL2RA, IL33, IL4, IL5, IL6, IL6R, IL7, IL7R, ILF2, ILF3, INSRR, IRAK1, IRAK1BP1, IRF1, IRF2, IRF5, ISG20, ITGAE, ITGAL, ITGB2,
ITPR1, ITPR3, ITSN2, KCNH3, KDR, KLRG1, KRT6B, LAMTOR2, LAPTM5, LCN1, LEF1, LEP, LEPR, LILRA3, LOC102723407, LOC102724971, LOC105371045, LOC400736, LPL, LTA, LTBR, LTF, LY9, LYZ, MALT1,
MAP1LC3B, MAP2K7, MAP3K14, MAPK1, MAPK8, MBL2, MDK, MFN2, MMP2, MMP3, MMP9, MPO, MSC, MSH5, MSMB, MSN, MTOR, MUC1, MUC16, MUC19, MUC4, MUC5AC, MUC5B, MYC, MYCBP,
MYD88, MYDGF, NAPB, NAT10, NCF1, NCR3, NFKB1, NFKBIA, NFKBIL1, NGF, NLRP3, NOD1, NR1I3, NR1I4, NR3C1, NR4A2, NRP1, NRSN1, NT5C1A, NUCLEOLIN, NUDT10, NUDT15, NXF1, OAS1, OCLN,
OXTR, P2RX7, PADI4, PAEP, PAX3, PAX6, PDCD1, PDLIM3, PHIP, PIK3CA, PIK3CB, PIK3CD, PIK3CG, PLAAT4, POU2F1, PPARA, PPARG, PPBP, PRDM1, PRG4, PRKAA1, PRKAA2, PRKAB1, PRL, PRTN3,
PSMB8, PSMB9, PSPH, PSPN, PTEN, PTN, PTPN2, PTTG1, PUF60, PYCARD, RAB3D, RAB4A, RBBP4, RBM45, RBPJ, REG1A, RELA, RELN, RETN, RIDA, RIGI, RNF125, RNPC3, RO60, ROBO3,
RORC, RPE65, RPP14, RTEL1, S100A8, S100A9, SATB1, SEC14L2, SELE, SEMA3A, SEMA7A, SERPINA1, SF3B6, SHISA9, SLC17A1, SLC22A1, SLC26A9, SLPI, SOAT1, SPRR1B, SPRR2A, SPTAN1, SPTBN1, SSB, SSRP1,
ST14, STAT1, STAT3, STAT4, STIM1, STS, STXBP3, SUB1, SYT1, TAC1, TAP1, TAP2, TARBP1, TBK1, TET2, TGFB1, THBS1, TLR7, TMED2, TMEM132D, TNF, TNFAIP3, TNFRSF13C, TNFRSF1A, TNFRSF8,
TNFRSF9, TNFSF13, TNFSF13B, TNFSF14, TNIP1, TNPO3, TP53, TP63, TPMT, TPPP, TRAF3IP2, TRAF6, TRAT1, TREX1, TRIM21, TRIM22, TRIM27, TRIM38, TRIM68, TRPM2, TRPV1, TSPO, TTR, TXLNA, TXN,
UBTF, UGT2B28, USO1, UVRAG, VAC14, VAMP8, VCAM1, VDR, VEGFA, VIP, VIPR2, WDHD1, WNK1, XBP1, XDH
